TGW
Homo sapiens, Harmonizome dataset Sanger Dependency Map Cancer Cell Line Proteomics

Link: https://cellmodelpassports.sanger.ac.uk/passports/SIDM00324
Set type: cell line
Association: gene-cell line associations by differential expression of genes across cell lines
Measurement: protein expression by mass spectrometry

Higher abundance (97):
QDPR RNF2 MAN2A1 YWHAH DDAH2 IRGQ GJA1 BRD3 NFYB NUMA1 EIF4G3 NAP1L5 CDK6 CFDP1 DYNC1LI2 RUFY3 GDI1 GBF1 DLGAP4 LZIC DYNC1LI1 MED30 RANGRF LIG3 MACROD1
CTPS2 RANBP1 POLR3B FUBP1 ATP7A SMARCD1 TSLIG3B KLC1 MED18 RTCB GTPBP1 ZC3H18 DYNC1I2 CENPV PRX BTF3L4 SCOC PDCL PNISR SRSF9 CIAPIN1 SRSF4 ADSL TECPR1 PDXP
KHDRBS1 CREB1 EML3 AGAP3 IWS1 STX2 DR1 UCP1 BDH2 MPST KIF21A CEP44 NUP62 KIF5C RBBP4 OXLD1 PSIP1 CRKL ZNF280C TRC-GCA13-1 RSF1 SETD7 FKBP7 CNOT6L ERBB2
VPS72 GLT8D1 RIPK1 CBX1 KAT7 PFKM SEPHS1 IGF2BP1 TUBB3 DYNLT1 ZMYM2 PPIH MYL6B BCL7A CSRP2 CSNK1E MPI ADNP UBQLN2 NECAB2 PAIP1 TMPO

Lower abundance (99):
ABCC4, ABHD12, ACAP2, ADI1, AEBP2, AGRN, ALG1, ALG2, ATP4A, AURKAIP1, C11orf68, C8orf33, CBFA2T2, CCDC25, CELF4, CHL1, CHMP2A, CMTM6, COL19A1, CWC22, CYFIP1, DDX39A, DERA, DERL1, EDN3,
EFL1, FABP6, FASTKD2, FDX1, GATB, GFM1, GNA11, GPATCH3, GSTK1, HARS2, HMGN2, HMX3, IDE, IDH3B, IGHVII-60-1, INTS9, LCLAT1, LMAN2, LOC105371061, LRRC7, LYRM4, MBOAT7, MRM1, MRPS16, MRPS2,
MTMR11, MTMR12, MYOF, N4BP1, NAT14, NDUFB5, NID1, NPHS1, PCYOX1, PCYT1A, PDLIM1, POLDIP2, POLR1A, POLRMT, PRR14, PSTPIP2, RPAIN, RPF2, SAR1B, SCO2, SEC23B, SLC25A11, SMAD3, SPATS2L, STEAP2,
STOM, SYF2, TACC1, TACC2, TAF8, TAPBP, TIMM22, TMEM126A, TOMM40, TRAPPC6A, TRBV7-6, TUBG1, TXNRD2, UBAC1, UNG, UQCRFS1, UQCRQ, VDAC1, VPS41, VRK3, WARS2, XPNPEP3, YIPF5, ZNF229
